Kinome_602
Homo sapiens, DSigDB

Evidence: kinase inhibitor profiling, Roche panel

Targets (1):
- FLT3 (fms related receptor tyrosine kinase 3): Ki 10.0 nM
